GO term: non-membrane spanning protein tyrosine kinase activity
Species: Mus musculus
Database: Gene Ontology annotations
Description: Catalysis of the reaction: ATP + protein L-tyrosine = ADP + protein L-tyrosine phosphate by a non-membrane spanning protein.
Identifier: GO:0004715
Parent terms: is a protein tyrosine kinase activity
Aspect: molecular function
Evidence codes: IBA biological aspect of ancestor; IDA direct assay; IEA electronic annotation; IMP mutant phenotype; ISO sequence orthology; ISS sequence or structural similarity; TAS traceable author statement

Genes annotated directly (18):
- Abl1 (Abl proto-oncogene 1, non-receptor tyrosine kinase): enables, IEA; ISO
- Csk (c-src tyrosine kinase): enables, IBA
- Dyrk1a (dual-specificity tyrosine phosphorylation regulated kinase 1a): enables, ISO PMID:9748265
- Fer (FER tyrosine kinase): enables, IEA; ISS; ISO
- Fes (Fes proto-oncogene, tyrosine kinase): enables, IEA; ISS; ISO
- Fgr (FGR proto-oncogene, Src family tyrosine kinase): enables, IDA PMID:15561106; IEA; IBA; ISO
- Fyn (Fyn proto-oncogene, Src family tyrosine kinase): enables, IEA; ISS; IBA; ISO
- Itk (IL2 inducible T cell kinase): enables, IEA; ISS; IBA; ISO
- Jak2 (Janus kinase 2): enables, IDA (part of negative regulation of cytokine production involved in inflammatory response; occurs in macrophage; occurs in cytosol; has input Stat3; directly positively regulates DNA-binding transcription factor activity, RNA polymerase II-specific) PMID:16025117; TAS; IEA; IBA; 1 more
- Lyn (Lyn proto-oncogene, Src family tyrosine kinase): enables, IMP PMID:28098138; IEA; IBA; ISO
- Melk (maternal embryonic leucine zipper kinase): enables, IEA; ISS; IBA; ISO
- Peak1 (pseudopodium-enriched atypical kinase 1): enables, ISS; IEA; ISO
- Pkdcc (protein kinase domain containing, cytoplasmic): enables, IDA PMID:25171405; IEA; IBA; ISO
- Ptk2 (PTK2 protein tyrosine kinase 2): enables, IMP PMID:18297732; IMP PMID:27994061; IEA; ISS; 2 more
- Ptk2b (PTK2 protein tyrosine kinase 2 beta): enables, IDA PMID:17537919; IEA; ISS; IBA; 1 more
- Syk (spleen tyrosine kinase): enables, IDA PMID:8626447; IEA; ISO
- Tnk1 (tyrosine kinase, non-receptor, 1): enables, IDA PMID:12789265; IEA
- Zap70 (zeta-chain (TCR) associated protein kinase): enables, IEA; ISO

Genes annotated directly: enables, IEA; IBA (8):
Frk, Hck, Jak3, Matk, Srms, Styk1, Txk, Yes1

Genes annotated directly: enables, IEA (12):
Abl2, Baz1b, Eif2ak2, Eif2ak3, Mtor, Pkm, Prkcd, Ripk2, Stk16, Tnk2, Wee1, Wee2

Genes annotated directly: enables, IEA; IBA; ISO (9):
Tec Blk Btk Bmx Ptk6 Src Tyk2 Jak1 Lck
